# riboflavin synthase complex

Organism: Aspergillus nidulans FGSC A4
Source: Gene Ontology annotations
Aspect: cellular component
Evidence codes: IEA electronic annotation

An flavoprotein that catalyzes the reaction the breakdown of dimethyl(ribityl)lumazine to form riboflavin and ribitylamino-amino-dihydroxypyrimidine.

Genes annotated directly (1):
- ANIA_10718 (lumazine synthase RIB4): part of, IEA

Identifier: GO:0009349
Parent terms: is a transferase complex
